microRNA set: protein homooligomerization
Species: Mus musculus
Database: miEAA, miRPathDB GO Biological process mature

microRNAs (6):
mmu-miR-378b mmu-miR-222-3p mmu-miR-488-3p mmu-miR-669g mmu-miR-27a-5p mmu-miR-33-5p
